Organism: Homo sapiens
Source: ChEA3 tissue library, lung
Content: genes co-expressed with the factor in samples of this tissue

Co-expressed genes (300):
SEM1, MRPS11, GEMIN7, TIMM13, NDUFS6, MICOS13, STRA13, TRAPPC4, CD320, C11orf98, MPHOSPH6, OTUB1, EEF1E1, ZNRD2, MRPS12, MRPS7, TRAPPC5, SLIRP, ANAPC11, ISCA2, RPL26L1, AIMP2, UQCC3, BOLA3, BUD31,
SNRPC, SNRPD2, PSMA2, UQCRQ, ANAPC10, PSMB3, RPA3, NME1, PSMA7, ROMO1, UTP11, MRPL22, NDUFS8, TEFM, TRMT112, ENY2, MRPL17, SSBP1, EIF6, AK6, COXFA4, MTCH2, NHP2, PSMB2, COMMD1,
METTL5, MRPS18C, TIMM10, RPL7P44, MRPS24, CCDC167, PHLDA2, MRPL27, GRPEL1, EXOSC5, FAM174C, NUDT1, PSMB1, MRPL13, MRPL36, POLR2F, UCHL3, SLC67A1-AS, NDUFAB1, POP4, DPY30, EXOSC4, COX5B, PSMG3, APTX,
MRPL58, RP11-646D13.1, RABEPK, NOP16, COX6B1, TOMM5, NDUFB10, C19orf53, SNRPD1, SNRNP25, ATP5MC1, SNRPF, EIF3M, MRPL21, MED10, LETM2, PTRH2, SELENOH, RPF2, PSMB6, NDUFC1, MRPL15, PTRH1, PDCD5, HIKESHI,
MRPL2, FDX2, RPP21, NDUFA11, ECE2, MRPL1, TIMM21, PPIAP21, FAHD1, HAUS7, STAG3L4, NDUFB7, OCIAD2, CHCHD6, RPL7P6, UQCC5, MRPL50, MRPL51, STEAP1B, NDUFAF2, PTS, KRABD1, LAMTOR2, UQCR11, NUDCD2,
MRPL57, NDUFA13, SDHAF3, RP11-20O24.4, RPP40, PSMD9, LSM5, TMEM208, NDUFB6, AC009245.3, NOSIP, TMA16, PDCD6, MRPS26, NEDD8, CCDC124, MRPL40, NAA20, PIGBOS1, COA3, RPL7P32, CYCS, LSM2, TMEM138, ZNF593,
RP11-345J4.5, WDR83OS, LAGE3, NGDN, MYDGF, POLR2L, DCTPP1, MRPL53, EXOSC1, PAK1IP1, MRPL54, DCAF13, PBDC1, DGUOK, DTYMK, MRPS18A, ALG5, UQCC4, PSMD10, RP11-240B13.2, COPS8, ELAC1, MRPL52, MRPL32, PSMG1,
NDUFA1, ELOB, MPLKIP, PSPHP1, PPIL3, EIF2S2, NXT1, PSMA1, TXNDC9, PSTK, RP9P, NOL7, NDUFB3, MRPL34, PHB1, UMPS, TMEM258, TMEM223, COX16, CAPZA2, POLR1F, NCBP2AS2, RP11-208G20.2, LSM7, AC004967.7,
C14orf119, PTRHD1, NDUFA12, LSM6, NIFK, PSMB5, TTC1, UQCC2, POMP, RAN, ATP5MJ, SURF2, CENPM, RP11-270C12.3, H3-5, STYXL1, TMEM147, TFPT, NTMT1, BUD23, PSPH, NDUFS3, MRPS15, TIMM8A, RPL39L,
PHPT1, TMEM11, NDUFB9, DEMA1, BEX5, MCTS1, POLR2G, YAE1, BANF1, PEX3, TP53RK, RNASEH2A, WDR83, NAA38, ABT1, MKKS, NDUFA8, NDUFB8, RP11-391L3.5, PSMC3, PET100, H2AZ1, EEF1AKMT1, NDUFB2, MRPL11,
HSPE1, LSM4, PPIA, MRPL18, HINT2, YIF1A, LENG1, PET117, FIBP, PSMC2, MRPL55, EXOSC8, TMEM126A, IMMP1L, UQCRFS1, PSMD8, PFDN4, SAAL1, DCUN1D5, RAE1, TMSB4XP8, SNRPG, ANAPC15, SPCS2, HAUS8,
GADD45GIP1, CHLSN, RPL36AL, DNAJC2, PSMA5, TATDN1, AC006011.4, MRPS10, KRT10-AS1, AC027612.6, MRPL46, PDE6D, PSMA3, POLR1G, IFTAP, POP7, TOMM6, VTA1, WDR18, CREB3, MALSU1, MRM2, RP11-362F19.2, CYC1, SIVA1

Transcription factor: ZNF576 (zinc finger protein 576)
